Gene set: negative regulation of signal transduction
Species: Homo sapiens
Database: Harmonizome dataset GO Biological Process Annotations 2023
Description: Any process that stops, prevents, or reduces the frequency, rate or extent of signal transduction. (Gene Ontology, GO_0009968)
Link: http://amigo.geneontology.org/amigo/term/GO_0009968
Set type: biological process
Association: gene-biological process associations from curated gene annotations
Measurement: association by literature curation

Genes (268):
LGMN, LYN, TLE1, IL12A, TREM2, EPN2, PTPRE, ASAH2, GPC3, TLR9, TAX1BP3, PTCH1, LRRC14, CRY1, KCTD6, PID1, PALM, GRB10, SRMS, CRHBP, PTPN12, MAZ, KANK2, TYRO3, CARD16,
NKD2, MFHAS1, AHSG, CACTIN, CTNNBIP1, HMGXB4, SPRY1, TSPAN15, PIP4K2B, DLL4, DLK2, INPPL1, CADM4, SFRP2, RITA1, SLC27A4, DEFB114, CX3CR1, SNCA, IL12B, INPP5D, TRIB1, NHERF1, EMILIN1, GATA4,
LEPROT, FBXW7, DACT1, NIBAN2, SMPDL3B, DRD2, DKK1, BMP2, TMBIM6, TSC2, IGFBP5, NKD1, BDNF, CLEC12B, IL10, TWIST1, SUFU, CSNK2A2, MDFI, RGS14, SULF2, HGS, OTUD4, BEND6, SOST,
TCIM, DCN, MPIG6B, SFRP1, LILRA2, PALM3, EZH2, NR0B1, PRKCD, RB1, CYP26B1, LRP1, NR1D1, MAGEA1, FGF2, GPS2, NRG1, CYP26C1, HHEX, APLN, BRAP, LRPAP1, DLK1, NXN, IFT122,
MEGF8, VCP, CNOT1, TNF, CALR, NOTUM, VGLL4, PHACTR4, LGR4, TLR6, APPL1, ULK3, RNF43, ADAMTS12, GPC1, HIC1, BMP5, MOSMO, FRZB, SOSTDC1, CXCL8, NEDD4, LTF, SULF1, NR4A2,
IRS1, PDCD6, SFRP5, ACOD1, SOCS1, THBS1, TMBIM1, MAPK8IP2, TSPAN6, IL36RN, PLIN5, GPR108, WWOX, PRAME, WIF1, DACT3, BPIFB1, CCL5, YWHAB, IGFBP3, GRB14, WWP2, CYP26A1, APCDD1, PTCH2,
NRARP, PPARG, GBA1, RAB7B, SEMA6A, MMRN2, TNFAIP3, GLIS2, CHAC1, ENTREP1, ZBTB7A, NEURL1, RPS6KB1, ERBB3, GRINA, HHIP, UBASH3B, PTPRC, NLRP2B, CDK3, INPP5K, YTHDF2, PTPN2, SORD, PTPRT,
IL1B, AGTR2, ADIPOQ, CCNC, ARRB1, SPRY2, LACRT, KANK1, AKT1, QARS1, PRKCB, NCK1, DEFB118, PRKCZ, CARD8, RACK1, NOG, CX3CL1, PTPN18, SOCS5, IRAK3, PTPN1, CBY1, LEPROTL1, SPRY4,
VHL, CSNK2A1, MMP14, DKK4, METTL3, ENPP1, HERC4, GLI3, ASXL1, FAIM2, ACVR1, PIP4K2C, BTRC, APOD, SLC2A10, HEY1, RGS2, ARRDC1, PIP4K2A, SMAD5, SMPD1, KCTD21, GDF15, NLRP12, FSTL3,
GSK3A, EGFL7, BCL2, NFKBIL1, KIF26A, SNAI2, TRABD2A, DKK3, GPI, ZNF653, MGRN1, GATA2, TULP3, NDRG4, CXXC4, PLEK, HIF1AN, RPGRIP1L, SOX30, NKX3-1, CITED1, PTGIR, SLAMF1, AGT, PTPRJ,
SFRP4, KIF7, CD47, CER1, TSKU, CREB3L1, CILP, GATA3, PIK3CB, SHISA2, SIGIRR, GRB7, TRABD2B, KLK14, PRKCQ, DAB2IP, SPRY3, TNS2
